Organism: Xenopus tropicalis
Source: Gene Ontology annotations
Aspect: cellular component
Evidence codes: IBA biological aspect of ancestor

Genes annotated directly (1):
- pigv (phosphatidylinositol glycan anchor biosynthesis class V): part of, IBA

Further genes annotated to more specific terms (3):
dpm2 pigm dpm3

GO term: mannosyltransferase complex
A complex that possesses mannosyltransferase activity.
Identifier: GO:0031501
Parent terms: is a intracellular protein-containing complex; is a transferase complex
Child terms with annotated genes: dolichol-phosphate-mannose synthase complex (2); glycosylphosphatidylinositol-mannosyltransferase I complex (1)
